Organism: Danio rerio
Source: Gene Ontology annotations
Aspect: molecular function
Evidence codes: IBA biological aspect of ancestor; IEA electronic annotation; ISS sequence or structural similarity

Genes annotated directly (1):
- dnph1: enables, IEA; ISS; ISS (has input 5-hydroxymethyluridine-2'-deoxy-5'-phosphate(2-); has output 2-deoxy-D-ribofuranose 5-phosphate(2-); has output 5-hydroxymethyluracil); IBA

GO term: 5-hydroxymethyl-dUMP N-hydrolase activity
Catalysis of the reaction: 5-hydroxymethyl-dUMP + H2O = 2-deoxy-D-ribose 5-phosphate + 5-hydroxymethyluracil.
Identifier: GO:0070694
Parent terms: is a hydrolase activity, hydrolyzing N-glycosyl compounds
